# KCMF1 (potassium channel modulatory factor 1)

Organism: Homo sapiens
Source: ChEA3 tissue library, lung
Content: genes co-expressed with the factor in samples of this tissue

Co-expressed genes (300):
STRAP, CCT4, RAB5IF, VDAC1, MTHFD2, IMMT, STK32C, YRDC, PRR7, FKBP4, STIP1, SNRPA, ALYREF, PPP2CA, GMPS, MRGBP, AFG2B, MAPK6, GPI, THAP4, VDAC2, SRSF9, GTF2E2, TFG, MRPS35,
TMEM183A, MAFG, TWNK, YARS1, CDC34, SMIM13, YARS2, GAPDH, HCCS, SRXN1, TRAF2, LRRC42, PNO1, KPNA2, OLA1, RAB10, SIAH2, SFXN1, NPM3, KARS1, CHST7, MAP2K1, DDX21, ATP6V1E2, RELB,
C1QBP, PACC1, UCK2, CCT7, CEP55, LSM12, NUP62, SMNDC1, ARHGAP11A, CDK1, XPOT, CNOT11, HSPA9, SLC3A2, CACYBP, SLBP, MRPL12, NKRF, LRRC59, BTF3, PTDSS1, NCAPH, PPM1G, LDLRAD3, PGAM5,
INTS13, SMS, AAGAB, SMYD5, STOML2, OSGIN2, CKAP2L, MASTL, MSANTD3, NEIL3, EGLN1, UTP18, PSAT1, C1orf35, NOC4L, CCT2, ABTB2, ZNF581, GLRX3, LDHA, RNF10, FBL, UNG, MRPL44, ORC1,
HSPD1, RCCD1, NOLC1, ZWINT, CDR2, TARS1, SLC39A14, ATG9A, RIPK2, AHCY, IRAK1, PPP1R14B, RP11-501C14.7, ZMYND19, PDRG1, SLC5A6, AEN, PCGF6, UBE2R2, TPI1, NAA50, FBXO45, XTBD1, WBP11, DENR,
PIR, NPM1, C2orf69, TSEN34, COPS3, CDCA5, FRG1CP, EMC8, CENPH, RNPS1, RPS2, NFKBIB, CENPO, UBA2, RNF126, NOB1, FAM169A, SAP30, ZNF777, ALDOA, YME1L1, SUPV3L1, BIRC5, PFKP, PSMD8,
CHCHD3, CCDC86, EXO1, ECI1, NRBP1, PRC1, GSK3A, ATP5F1B, PRELID1, DDIT4, TUBG1, PTGES2, TCP1, MARS1, DDX54, GSR, HNRNPAB, SNRPB, MTHFD1L, PRDX1, LDHB, CEBPG, CHRAC1, UBE2G1, POC1A,
TICRR, PLK1, TMEM203, GRWD1, C9orf40, YDJC, RP11-155G14.5, FANCI, KIF23, TFB2M, FOXM1, EMD, ATIC, UBE2S, MRPL37, IGF2BP1, UBE2Z, MRPS34, TIMELESS, ATF4, WDR45B, NIPA1, NUAK2, SLC10A4, MCM6,
HSPA4, RCE1, POP7, MGME1, SAE1, RSL24D1, NT5C3B, MAP2K2, TYMS, POLE3, CRKL, DNAJC9, SNF8, UBQLN1, EIF5A, RPS19BP1, ZNF281, SPR, CSE1L, B4GALNT1, DEDD2, KIF18B, PRMT1, TIGD5, MYBL2,
FBXO5, HABP4, HNRNPC, PGP, IRAK2, TIMCC, FH, NDC1, UQCRFS1, FAM131C, MLF2, MELK, TOMM40, CCDC59, FANCG, TNFSF9, TAF5, UBE2T, NIPA2, CDC45, CDC25A, STAMBP, PDXP, PSME3, CDK16,
PUF60, FBXL14, CDK8, ENDOG, YTHDF1, DDX28, PTGES3, NT5C, DTL, HSP90AB1, PREB, TSR1, ENTR1, SRM, MCMBP, SMG8, IPPK, PTBP1, AIFM1, CDT1, TFAM, RRS1, DHRS11, EIF3B, F8A1,
COX7A2L, TCFL5, TRAP1, POLD1, CCT8, EIF3I, DDX49, VCP, EFTUD2, OSGIN1, CCNB2, RPP25, EPOP, SSNA1, ALKBH5, ZCCHC3, RITA1, HNRNPF, GARS1, MZT2B, NCAPG2, PREP, EMC6, MTIF2, CBX8
